Organism: Schizosaccharomyces pombe
Source: PomBase single-locus phenotype annotations

Genes whose perturbation gives this phenotype (9):
- clr4 (histone lysine H3-K9 methyltransferase (Suv39) Clr4): clr4delta (deletion, microscopy) PMID:30089114
- cnp1 (centromere-specific histone H3 CENP-A): cnp1-76 (amino_acid_mutation, Not assayed or wild type, Co-immunoprecipitation experiment) PMID:17677001; cnp1-169 (amino_acid_mutation, Not assayed or wild type, Co-immunoprecipitation experiment) PMID:17677001; cnp1-1 (amino_acid_mutation, Not assayed or wild type, Co-immunoprecipitation experiment) PMID:17677001; 1 more
- dbp7 (ATP-dependent RNA helicase Dbp7): dbp7delta (deletion, microscopy) PMID:42231506
- dis3 (3'-5' exoribonuclease subunit Dis3): dis3-54 (amino_acid_mutation, Not assayed or wild type, microscopy) PMID:42231506
- mcl1 (DNA polymerase alpha accessory factor Mcl1): mcl1-101 (amino_acid_mutation, Not assayed or wild type, Chromatin immunoprecipitation experiment) PMID:18493607
- mis6 (centromere connector protein mis6): mis6-302 (amino_acid_mutation, Not assayed or wild type, Chromatin immunoprecipitation experiment) PMID:18493607; mis6-302 (amino_acid_mutation, Not assayed or wild type, microscopy) PMID:17895368
- pol1 (DNA-directed DNA polymerase alpha catalytic subunit POL1): swi7-H4 (unknown, Not assayed or wild type, microscopy) PMID:18493607
- rnh1 (ribonuclease H Rnh1): rnh1delta (deletion, microscopy) PMID:42231506
- spt6 (transcription elongation factor Spt6): spt6delta (deletion, microscopy) PMID:35970865

Further genes annotated to more specific terms (1):
- mis15 (kinetochore protein Mis15)

Phenotype: decreased protein localization to CENP-A containing chromatin
A cell phenotype observed in the vegetative growth phase of the life cycle in which the localization of a protein to CENP-A containing chromatin is decreased.
Identifier: FYPO:0004313
Synonyms: decreased protein localisation to CENP-A containing chromatin; decreased protein localization to CENP-A containing chromatin during vegetative growth; decreased protein localization to centromeric core region chromatin; reduced protein localization to CENP-A containing chromatin
Parent terms: is a abnormal protein localization to CENP-A containing chromatin; is a decreased protein localization to centromeric chromatin during vegetative growth
Child terms with annotated genes: decreased protein localization to CENP-A containing chromatin during mitosis (2)
